Gene set: MP_RENAL_URINARY_SYSTEM_INFLAMMATION
Species: Mus musculus
Database: MSigDB 2026.2.Mm, Mammalian Phenotype Ontology
Description: local accumulation of fluid, plasma proteins, and leukocytes in the renal/urinary system; may involve inflammation of the urethra, urinary bladder, ureters or kidneys
Exact source: MP:0011762

Members (179):
AA467197, Abca1, Ace, Agt, Ahr, Alms1, Ank1, Apcs, Aprt, Arhgdia, Arid5b, Ash1l, B4galt1, Bcl2l11, Bsg, C1galt1, C1qa, C3, C4b, Car2, Ccr1, Cd151, Cd1d1, Cd209b, Cd2ap,
Cd72, Cdkn1a, Cebpb, Cfh, Chrna3, Clec2h, Col4a1, Col4a3, Col4a4, Col4a5, Coro1a, Crim1, Cxcr3, Cyp19a1, Dcn, Dnase1, Dtx1, Dusp22, E2f2, Efs, Ermp1, Esr1, Esr2, F2rl1, Fah,
Fam210b, Fan1, Fas, Fasl, Fcgr2b, Fen1, Fgl2, Foxo3, Fryl, Gadd45a, Gadd45b, Gata5, Gdnf, Glis2, Gnb1l, Gne, Golm1, Gpr132, Gpx7, Grhpr, Grk6, Grn, Gstk1, Hgsnat, Hmox1,
Hr, Htr3a, Ifih1, Ifng, Ighm, Ikzf3, Il12rb2, Kit, Lamb2, Lat, Lepr, Lpo, Lrrk2, Lyn, Maf, Magi2, Man2a1, Map3k14, Mark2, Mdk, Mep1a, Met, Metrnl, Mgat2, Mitf,
Mmut, Mocos, Mta2, Mtus1, Nfat5, Nfe2l2, Nos3, Nphp3, Orm2, Pdcd1, Pdss2, Pgm3, Pik3c2a, Pip4k2c, Pja2, Pkd1, Pkn1, Plcg2, Polb, Prkag2, Prkcd, Psap, Ptgs2, Ptpn22, Ptprc,
Rasgrp1, Rassf5, Rc3h1, Relb, Ren1, Ro60, Rpl22, Rragc, Scara5, Scarf1, Sctr, Serpine1, Sgpl1, Sirt1, Slc12a1, Slc19a3, Slc26a1, Slc2a9, Slc33a1, Slc3a1, Slc7a9, Smad3, Socs1, Spta1, Sptb,
Sugct, Syk, Tank, Tiparp, Tlr7, Tlr8, Tnfaip3, Tnfrsf13b, Tnip1, Tns1, Tns2, Top3b, Traf3ip2, Trex1, Trp63, Trpv1, Trpv5, Tusc2, Umod, Unc93b1, Uox, Upk1a, Was, Wdr83, Wipf1,
Wt1, Wwtr1, Xdh, Zfp950
